Organism: Homo sapiens
Source: Harmonizome dataset GeneRIF Biological Term Annotations
Set type: biological term
Association: gene-biological term associations from literature-supported statements describing functions of genes
Measurement: association by literature curation

Genes (15):
HLA-DRB1, IFNL3, XIAP, CD28, CD244, HLA-A, GSTM1, IL10, CCR3, RAG2, TGFB1, RAG1, SH2D1A, GSTT1, CCR5

Set: mononucleosis
